Maize rayado fino virus isolate Costa Rica: curated Gene Ontology annotations
Source: UniProt-GOA
Evidence codes: EXP inferred from experiment

cysteine-type deubiquitinase activity (molecular function, GO:0004843)
- ORF1 (Genome polyprotein): enables, EXP PMID:34265303
